GO term: plasma membrane protein complex
Species: Sus scrofa
Database: Gene Ontology annotations
Description: Any protein complex that is part of the plasma membrane.
Identifier: GO:0098797
Parent terms: is a membrane protein complex; part of plasma membrane
Child terms with annotated genes: voltage-gated sodium channel complex (22); caveolar macromolecular signaling complex (1); membrane attack complex (7); heterotrimeric G-protein complex (36); potassium:proton exchanging ATPase complex (2); sodium:potassium-exchanging ATPase complex (10); voltage-gated calcium channel complex (39); connexin complex (20); voltage-gated potassium channel complex (68); inward rectifying potassium channel (3); dystrophin-associated glycoprotein complex (17); dystroglycan complex (7); sarcoglycan complex (6); syntrophin complex (1); catenin complex (27); flotillin complex (6); glycine-gated chloride channel complex (2); AP-2 adaptor complex (10); clathrin coat of coated pit (14); transmembrane collagen trimer (1); death-inducing signaling complex (5); Fc receptor complex (3); plasma membrane proton-transporting V-type ATPase complex (2); inhibin-betaglycan-ActRII complex (3); subapical complex (5); alphav-beta3 integrin-PKCalpha complex (1); alphav-beta3 integrin-IGF-1-IGF1R complex (3); alphav-beta3 integrin-HMGB1 complex (2); MHC protein complex (14); NADPH oxidase complex (15); ATP-binding cassette (ABC) transporter complex (4); gamma-secretase complex (8); alpha9-beta1 integrin-vascular cell adhesion molecule-1 complex (1); alpha9-beta1 integrin-ADAM8 complex (1); MPP7-DLG1-LIN7 complex (4); plasma membrane signaling receptor complex (172); platelet-derived growth factor receptor-ligand complex (1); Wnt-Frizzled-LRP5/6 complex (2)
Aspect: cellular component
Further genes annotated only to more specific terms: 495
Evidence codes: IBA biological aspect of ancestor; IEA electronic annotation

Genes annotated directly (3):
- EVC2 (EvC ciliary complex subunit 2): part of, IBA; IEA
- EVC (EvC ciliary complex subunit 1): part of, IBA; IEA
- EFCAB7 (EF-hand calcium binding domain 7): part of, IBA

Genes annotated directly: part of, IEA (9):
- AHNAK (AHNAK nucleoprotein)
- CD247 (CD247 molecule)
- CTNNA1 (catenin alpha 1)
- FCER1G (Fc epsilon receptor Ig)
- GJA3 (gap junction protein alpha 3)
- GJA8 (gap junction protein alpha 8)
- HJV (hemojuvelin BMP co-receptor)
- NEO1 (neogenin 1)
- RET (ret proto-oncogene)
